# NONHSAG018128

Organism: Homo sapiens
Source: miEAA, NPInter mature

microRNAs (15):
- hsa-miR-490-3p
- hsa-miR-138-2-3p
- hsa-miR-363-5p
- hsa-miR-10a-3p
- hsa-miR-212-5p
- hsa-miR-92b-3p
- hsa-miR-367-3p
- hsa-miR-92a-1-5p
- hsa-miR-501-3p
- hsa-miR-10b-3p
- hsa-miR-382-5p
- hsa-miR-3064-3p
- hsa-miR-149-3p
- hsa-miR-6504-3p
- hsa-miR-25-3p
